Organism: Rattus norvegicus
Source: Alliance of Genome Resources disease annotations
Evidence codes: IEA electronic annotation

Associated genes (1):
- Mtrfr (mitochondrial translation release factor in rescue): implicated via orthology, IEA based on MTRFR (Hsa)

Disease: combined oxidative phosphorylation deficiency 7
A combined oxidative phosphorylation deficiency that has material basis in homozygous or compound heterozygous mutation in C12orf65 on chromosome 12q24.31.
Identifier: DOID:0111487
Synonyms: COMBINED OXIDATIVE PHOSPHORYLATION DEFECT TYPE 7; COXPD7; severe C12ORF65-related combined oxidative phosphorylation defect; severe C12ORF65-related COXPD
Parent terms: is a autosomal recessive disease; is a combined oxidative phosphorylation deficiency; is a mitochondrial encephalomyopathy
